calcium-dependent cysteine-type endopeptidase activity (GO:0004198)
Homo sapiens, miEAA, GO Annotations indirect mature

microRNAs (267):
hsa-let-7d-3p, hsa-miR-1-3p, hsa-miR-100-3p, hsa-miR-100-5p, hsa-miR-101-3p, hsa-miR-106a-5p, hsa-miR-106b-5p, hsa-miR-1184, hsa-miR-1200, hsa-miR-1205, hsa-miR-1207-5p, hsa-miR-1236-3p, hsa-miR-124-3p, hsa-miR-1249-5p, hsa-miR-1255a, hsa-miR-1255b-5p, hsa-miR-125a-3p, hsa-miR-1260a, hsa-miR-1260b, hsa-miR-1277-5p, hsa-miR-1278, hsa-miR-1285-3p, hsa-miR-1289, hsa-miR-1291, hsa-miR-1321,
hsa-miR-1343-5p, hsa-miR-140-3p, hsa-miR-140-5p, hsa-miR-142-5p, hsa-miR-148b-3p, hsa-miR-149-3p, hsa-miR-149-5p, hsa-miR-151a-5p, hsa-miR-151b, hsa-miR-17-3p, hsa-miR-17-5p, hsa-miR-183-5p, hsa-miR-185-3p, hsa-miR-185-5p, hsa-miR-188-3p, hsa-miR-190a-3p, hsa-miR-193b-3p, hsa-miR-203b-5p, hsa-miR-20a-5p, hsa-miR-20b-5p, hsa-miR-214-3p, hsa-miR-24-3p, hsa-miR-2467-3p, hsa-miR-2467-5p, hsa-miR-26b-5p,
hsa-miR-27a-3p, hsa-miR-27b-3p, hsa-miR-296-3p, hsa-miR-3064-5p, hsa-miR-30a-5p, hsa-miR-30c-1-3p, hsa-miR-30c-2-3p, hsa-miR-3126-5p, hsa-miR-3151-5p, hsa-miR-3156-3p, hsa-miR-3158-5p, hsa-miR-3173-3p, hsa-miR-3176, hsa-miR-3177-3p, hsa-miR-3184-5p, hsa-miR-3187-5p, hsa-miR-3188, hsa-miR-3192-5p, hsa-miR-3198, hsa-miR-3199, hsa-miR-320a-3p, hsa-miR-331-3p, hsa-miR-335-5p, hsa-miR-338-3p, hsa-miR-34a-5p,
hsa-miR-3609, hsa-miR-3667-3p, hsa-miR-377-5p, hsa-miR-383-3p, hsa-miR-383-5p, hsa-miR-3909, hsa-miR-3918, hsa-miR-3919, hsa-miR-3922-3p, hsa-miR-3925-5p, hsa-miR-423-5p, hsa-miR-425-3p, hsa-miR-4260, hsa-miR-4265, hsa-miR-4268, hsa-miR-4270, hsa-miR-4279, hsa-miR-4284, hsa-miR-4287, hsa-miR-4290, hsa-miR-4292, hsa-miR-4294, hsa-miR-4296, hsa-miR-4306, hsa-miR-4309,
hsa-miR-4322, hsa-miR-4324, hsa-miR-4441, hsa-miR-4445-3p, hsa-miR-4447, hsa-miR-4448, hsa-miR-4452, hsa-miR-4460, hsa-miR-4469, hsa-miR-4472, hsa-miR-4485-5p, hsa-miR-4492, hsa-miR-4493, hsa-miR-4498, hsa-miR-449a, hsa-miR-4508, hsa-miR-4510, hsa-miR-4515, hsa-miR-4530, hsa-miR-4644, hsa-miR-4651, hsa-miR-4667-3p, hsa-miR-4685-3p, hsa-miR-4687-5p, hsa-miR-4688,
hsa-miR-4690-3p, hsa-miR-4707-3p, hsa-miR-4708-3p, hsa-miR-4721, hsa-miR-4728-5p, hsa-miR-4736, hsa-miR-4739, hsa-miR-4742-5p, hsa-miR-4747-5p, hsa-miR-4753-3p, hsa-miR-4756-3p, hsa-miR-4756-5p, hsa-miR-4757-5p, hsa-miR-4763-3p, hsa-miR-4768-5p, hsa-miR-4772-5p, hsa-miR-4779, hsa-miR-4781-5p, hsa-miR-4793-5p, hsa-miR-4794, hsa-miR-4796-3p, hsa-miR-484, hsa-miR-486-3p, hsa-miR-487a-5p, hsa-miR-487b-5p,
hsa-miR-491-5p, hsa-miR-5001-5p, hsa-miR-5011-5p, hsa-miR-5090, hsa-miR-513a-5p, hsa-miR-5186, hsa-miR-5189-5p, hsa-miR-5193, hsa-miR-5196-3p, hsa-miR-5196-5p, hsa-miR-519d-3p, hsa-miR-526b-3p, hsa-miR-544a, hsa-miR-544b, hsa-miR-548ah-5p, hsa-miR-548al, hsa-miR-549a-3p, hsa-miR-5571-5p, hsa-miR-5590-3p, hsa-miR-5685, hsa-miR-5702, hsa-miR-6075, hsa-miR-608, hsa-miR-612, hsa-miR-6127,
hsa-miR-6129, hsa-miR-6130, hsa-miR-6132, hsa-miR-6133, hsa-miR-615-3p, hsa-miR-615-5p, hsa-miR-6504-5p, hsa-miR-6509-5p, hsa-miR-6511b-5p, hsa-miR-6512-3p, hsa-miR-6515-3p, hsa-miR-660-3p, hsa-miR-664a-5p, hsa-miR-670-3p, hsa-miR-671-5p, hsa-miR-6718-5p, hsa-miR-6720-5p, hsa-miR-6721-5p, hsa-miR-6727-5p, hsa-miR-6731-5p, hsa-miR-6734-3p, hsa-miR-6742-5p, hsa-miR-6743-5p, hsa-miR-6744-3p, hsa-miR-6744-5p,
hsa-miR-6749-3p, hsa-miR-6751-5p, hsa-miR-6752-5p, hsa-miR-6754-5p, hsa-miR-6756-5p, hsa-miR-6758-5p, hsa-miR-6759-5p, hsa-miR-6761-5p, hsa-miR-6766-5p, hsa-miR-6772-3p, hsa-miR-6775-3p, hsa-miR-6775-5p, hsa-miR-6780a-3p, hsa-miR-6781-5p, hsa-miR-6785-5p, hsa-miR-6788-5p, hsa-miR-6791-5p, hsa-miR-6793-5p, hsa-miR-6796-5p, hsa-miR-6797-5p, hsa-miR-6800-5p, hsa-miR-6801-3p, hsa-miR-6802-5p, hsa-miR-6803-5p, hsa-miR-6809-3p,
hsa-miR-6809-5p, hsa-miR-6810-3p, hsa-miR-6811-5p, hsa-miR-6833-3p, hsa-miR-6835-5p, hsa-miR-6836-5p, hsa-miR-6842-5p, hsa-miR-6847-5p, hsa-miR-6852-3p, hsa-miR-6856-3p, hsa-miR-6856-5p, hsa-miR-6860, hsa-miR-6867-3p, hsa-miR-6870-3p, hsa-miR-6873-3p, hsa-miR-6875-5p, hsa-miR-6877-5p, hsa-miR-6878-3p, hsa-miR-6878-5p, hsa-miR-6883-5p, hsa-miR-6891-5p, hsa-miR-7-5p, hsa-miR-7106-3p, hsa-miR-7110-5p, hsa-miR-7113-3p,
hsa-miR-7150, hsa-miR-7160-3p, hsa-miR-744-5p, hsa-miR-762, hsa-miR-769-5p, hsa-miR-7845-5p, hsa-miR-8052, hsa-miR-8085, hsa-miR-873-5p, hsa-miR-92a-2-5p, hsa-miR-92b-3p, hsa-miR-93-5p, hsa-miR-939-5p, hsa-miR-942-5p, hsa-miR-9500, hsa-miR-98-5p, hsa-miR-99a-5p
